# laminin-421 trimer

Organism: Canis lupus familiaris
Source: Gene Ontology annotations
Aspect: cellular component
Evidence codes: IEA electronic annotation

A laminin complex composed of alpha4, beta2 and gamma1 polypeptide chains.

Genes annotated directly (1):
- LAMC1 (laminin subunit gamma 1): part of, IEA

Identifier: GO:0043258
Synonyms: laminin-421 complex; laminin-9 complex
Parent terms: is a laminin trimer
